Organism: Danio rerio
Source: Alliance of Genome Resources curated wild-type expression
Aspect: zebrafish anatomy

Genes expressed here (3):
- pax4 (paired box 4): (Pharyngula:Prim-15, RNA in situ) PMID:23244389; (Pharyngula:Prim-5, RNA in situ) PMID:23244389
- sst1.1 (somatostatin 1, tandem duplicate 1): (Hatching:Long-pec, RNA in situ) PMID:21750032
- sst2 (somatostatin 2): (Pharyngula:Prim-5, RNA in situ) PMID:20122912; (Pharyngula:Prim-15, RNA in situ) PMID:23244389; 1 more

Further genes annotated to more specific terms (7):
- cdx1b (caudal type homeobox 1 b)
- cdx4 (caudal type homeobox 4)
- gck (glucokinase (hexokinase 4))
- lamc2 (laminin subunit gamma 2)
- map3k15 (mitogen-activated protein kinase kinase kinase 15)
- nmba (neuromedin Ba)
- slc7a7 (solute carrier family 7 member 7)

Structure: somatostatin secreting cell
Identifier: ZFA:0009105
Synonyms: somatostatin secreting cells
Parent terms: is a peptide hormone secreting cell
Child terms with annotated genes: D cell (10)
